regulation of neuroblast proliferation
Rattus norvegicus, Gene Ontology annotations

Any process that modulates the frequency, rate or extent of neuroblast proliferation.

Identifier: GO:1902692
Parent terms: is a regulation of neural precursor cell proliferation
Regulates: regulates neuroblast proliferation
Child terms with annotated genes: positive regulation of neuroblast proliferation (27); negative regulation of neuroblast proliferation (10)
Aspect: biological process
Evidence codes: IBA biological aspect of ancestor; IEA electronic annotation; ISO sequence orthology

Genes annotated directly (3):
- Lrrk2 (leucine-rich repeat kinase 2): involved in, IEA; ISO
- Six3 (SIX homeobox 3): involved in, ISO
- Tafa1 (TAFA chemokine like family member 1): involved in, IBA; IEA; ISO

Further genes annotated to more specific terms (37):
Aspm, Bdnf, Bex1, Cd24, Ctnna1, Ctnnb1, Cx3cl1, Cx3cr1, Dct, Disc1, Dmrta2, Drd2, Foxg1, Fzd3, Gli3, Hif1a, Kctd11, Kdm1a, Mapk8, Mir137, Nf1, Notch1, Otp, Pax6, Ptn,
Shh, Smarcd3, Smo, Sox10, Sox2, Tgfb1, Tp53, Vax1, Vegfa, Vegfc, Wdr62, Zfp335
